Mef2a (myocyte enhancer factor 2A) (part 1 of 2)
Mus musculus, TFLink, small- and large-scale evidence

Targets (6859):
1700012A03Rik, 1700034E13Rik, 1700056E22Rik, 1700064H15Rik, 1700113H08Rik, 1810024B03Rik, 1810062G17Rik, 2310022A10Rik, 2310033P09Rik, 2310057M21Rik, 2310061I04Rik, 2410002F23Rik, 2510039O18Rik, 2610008E11Rik, 2610021A01Rik, 2810021J22Rik, 2810408A11Rik, 3110001I22Rik, 3110070M22Rik, 4833439L19Rik, 4921504E06Rik, 4921508M14Rik, 4930404H24Rik, 4930519G04Rik, 4930519P11Rik,
4930523C07Rik, 4930555F03Rik, 4930558K02Rik, 4930579F01Rik, 4931422A03Rik, 4933406P04Rik, 4933407L21Rik, 4933424G06Rik, 4933430I17Rik, 5730522E02Rik, 5930422O12Rik, 6430548M08Rik, 9030612E09Rik, 9130213A22Rik, 9330159F19Rik, 9430015G10Rik, 9430069I07Rik, 9530068E07Rik, A330017A19Rik, A4galt, A630001G21Rik, A730049H05Rik, A930003A15Rik, A930009A15Rik, A930033H14Rik,
AA474408, Aaas, Aacs, Aak1, Aamdc, Aasdh, Aasdhppt, Aatf, Aatk, Abca1, Abca12, Abca2, Abca4, Abca5, Abca6, Abca8a, Abca8b, Abca9, Abcb10, Abcb4, Abcb6, Abcb7, Abcb8, Abcc10, Abcd2,
Abcd4, Abce1, Abcf2, Abhd10, Abhd11, Abhd12, Abhd13, Abhd18, Abhd4, Abhd6, Abi1, Abi2, Abi3, Abl1, Abl2, Ablim1, Ablim2, Ablim3, Abr, Abra, Abtb1, Abtb3, Acaa1a, Acacb, Acad10,
Acad12, Acad8, Acad9, Acadsb, Acadvl, Acan, Acap2, Acat2, Acbd3, Acbd4, Acbd5, Acbd6, Accs, Ache, Acin1, Ackr3, Ackr4, Acly, Acot10, Acot13, Acot2, Acot7, Acot8, Acot9, Acox1,
Acp2, Acsbg1, Acsf3, Acsl1, Acsl3, Acsl4, Acsl6, Actb, Actc1, Actg1, Actl11, Actn4, Actr10, Actr1a, Actr1b, Actr3, Actr3b, Actr8, Acvr1b, Acyp1, Adam10, Adam11, Adam15, Adam17, Adam19,
Adam22, Adam3, Adam32, Adam9, Adamts1, Adamts3, Adamts6, Adamts7, Adamtsl2, Adamtsl5, Adap1, Adar, Adarb1, Adat1, Adck5, Adcy3, Add1, Add2, Add3, Adgra1, Adgrb1, Adgrb3, Adgrf5, Adgrg1, Adh5,
Adipoq, Adipor2, Adnp, Adora1, Adpgk, Adprh, Adprm, Adprs, Adra1b, Adrm1, Adss1, Adss2, Aebp2, Aff4, Afg1l, Afg2a, Afmid, Aftph, Agap1, Agbl5, Agfg1, Agfg2, Aggf1, Agk, Ago1,
Ago2, Ago3, Agpat3, Agpat4, Agps, Agtpbp1, Agxt, Ahctf1, Ahcy, Ahcyl1, Ahcyl2, AI987944, Aida, Aif1, Aig1, Aim2, Aimp1, Aip, Aipl1, Ak1, Ak3, Ak5, Ak6, Akap1, Akap10,
Akap3, Akap6, Akap7, Akip1, Akirin1, Akirin2, Aknad1, Akr1a1, Akr1b1, Akr1b10, Akr1b8, Akr1c18, Akt1s1, Akt2, Akt3, Aktip, Alad, Alas1, Alb, Alcam, Aldh18a1, Aldh1l2, Aldh3a2, Aldh6a1, Aldh7a1,
Alg1, Alg10, Alg11, Alg2, Alg3, Alg5, Alg8, Alg9, Alkal2, Alkbh1, Alkbh2, Alkbh3, Alkbh7, Aloxe3, Als2, Alyref, Alyreffm1, Ambra1, Amdhd1, Amer3, Ammecr1l, Amn1, Amotl1, Amotl2, Ampd2,
Amph, Amz1, Amz2, Anapc1, Anapc10, Anapc11, Anapc15, Anapc2, Anapc4, Anapc5, Anapc7, Ang, Angel1, Angel2, Angptl2, Angptl4, Ank, Ank2, Ank3, Ankef1, Ankfy1, Ankhd1, Ankib1, Ankk1, Ankle1,
Ankle2, Ankmy1, Ankra2, Ankrd10, Ankrd13c, Ankrd16, Ankrd17, Ankrd24, Ankrd28, Ankrd33b, Ankrd34a, Ankrd37, Ankrd39, Ankrd40, Ankrd44, Ankrd46, Ankrd50, Ankrd6, Anks1b, Anks3, Anln, Ano3, Ano4, Ano6, Ano7,
Anp32a, Anp32e, Antkmt, Antxr2, Anxa3, Anxa6, Aoc3, Aox4, Ap1ar, Ap1b1, Ap1g1, Ap1s2, Ap2a1, Ap2b1, Ap2m1, Ap2s1, Ap3s2, Ap4b1, Ap4e1, Ap5m1, Ap5s1, Apaf1, Apba1, Apba3, Apbb1,
Apbb2, Apbb3, Apc, Apcs, Aph1b, Api5, Aplp2, Apmap, Apobec1, Apobec4, Apol7a, Apold1, Apoo, App, Appbp2, Appl2, Aprt, Aptx, Aqp3, Aqr, Arap1, Arap2, Arb2a, Arc, Arel1,
Arf1, Arf2, Arf4, Arfgap1, Arfgap2, Arfgef1, Arfgef2, Arfip1, Arfrp1, Arg1, Arhgap1, Arhgap11a, Arhgap12, Arhgap18, Arhgap21, Arhgap22, Arhgap23, Arhgap24, Arhgap26, Arhgap27, Arhgap30, Arhgap32, Arhgap39, Arhgap4, Arhgap40,
Arhgap45, Arhgdia, Arhgdib, Arhgef1, Arhgef10, Arhgef12, Arhgef2, Arhgef40, Arhgef6, Arhgef7, Arid1a, Arid1b, Arid2, Arid3a, Arid3b, Arid4a, Arid4b, Arid5a, Arih1, Arih2, Ark2c, Ark2n, Arl1, Arl10, Arl13b,
Arl14ep, Arl15, Arl4a, Arl4c, Arl4d, Arl5a, Arl5b, Arl5c, Arl6ip4, Arl6ip5, Arl8b, Armc1, Armc10, Armc6, Armc7, Armcx4, Armcx5, Armh3, Arpc2, Arpc3, Arpc4, Arpc5, Arpc5l, Arpp19, Arpp21,
Arrb2, Arrdc2, Arrdc3, Arsa, Arsg, Arsj, Art3, Art4, Arv1, Asah1, Asap1, Asb15, Asb2, Asb3, Asb6, Asb8, Ascc2, Ascl4, Asf1a, Asf1b, Ash1l, Asic2, Asic3, Asl, Asnsd1,
Asph, Aspm, Asprv1, Aspscr1, Asrgl1, Astn1, Asxl1, Asxl2, Atad1, Atad2b, Atad3a, Atad5, Atf1, Atf3, Atf5, Atf6, Atf7ip, Atg101, Atg13, Atg16l1, Atg16l2, Atg3, Atg4b, Atg5, Atg7,
Atl1, Atl2, Atmin, Atn1, Atoh8, Atosa, Atosb, Atox1, Atp11c, Atp13a2, Atp13a3, Atp13a4, Atp1a1, Atp1b1, Atp1b3, Atp23, Atp2a2, Atp2b2, Atp2b4, Atp5f1a, Atp5f1c, Atp5f1d, Atp5mc2, Atp5me, Atp5mg,
Atp5pd, Atp5pf, Atp5po, Atp6ap1l, Atp6v0a1, Atp6v0b, Atp6v0c, Atp6v0d2, Atp6v1b2, Atp6v1c1, Atp6v1d, Atp6v1f, Atp6v1g1, Atp6v1g2, Atp6v1h, Atp7a, Atp7b, Atp8a1, Atp8a2, Atp8b2, Atp8b5, Atp9b, Atpaf1, Atpaf2, Atr,
Atraid, Atxn1, Atxn10, Atxn1l, Atxn2l, Atxn3, Atxn7l1, Atxn7l2, Atxn7l3, Auh, Aup1, Aurka, Aurkaip1, Auts2, Avl9, Axin2, Axl, Azi2, Azin1, B230217C12Rik, B2m, B3galnt2, B3galt1, B3galt2, B3gat1,
B3gat3, B3gnt2, B4galnt1, B4galt1, B4galt3, B4galt4, B4galt6, B4galt7, B4gat1, Baalc, Bag1, Bag3, Bag5, Bag6, Bahcc1, Baiap2, Bak1, Bambi, Banf1, Bank1, Banp, Bap1, Barhl1, Batf3, Bax,
Baz1a, Baz1b, Baz2b, Bbc3, Bbs9, Bbx, BC034090, BC035044, BC049762, Bcap29, Bcar1, Bcar3, Bcas2, Bcas3, Bcat2, Bccip, Bcdin3d, Bche, Bcl10, Bcl11a, Bcl2l1, Bcl2l11, Bcl2l12, Bcl2l13, Bcl2l14,
Bcl2l15, Bcl2l2, Bcl3, Bcl6, Bcl7a, Bcl7b, Bcl7c, Bcl9, Bclaf1, Bcorl1, Bcr, Bcs1l, Bdnf, Bdp1, Becn1, Bend5, Bend6, Bet1, Bet1l, Bex1, Bfar, Bhlhe22, Bhlhe40, Bhlhe41, Bicc1,
Bicdl1, Birc2, Birc3, Birc5, Birc6, Bivm, Blmh, Blnk, Bloc1s1, Bloc1s4, Bloc1s5, Bloc1s6, Bmi1, Bmpr1a, Bmpr2, Bms1, Bmyc, Bnip1, Bnip2, Bnip3l, Boc, Bod1, Bod1l, Bok, Bola2,
Bola3, Bora, Bphl, Bpi, Bpifa1, Bpifa2, Bpifc, Bptf, Braf, Brap, Brca2, Brcc3, Brd1, Brd10, Brd2, Brd3, Bri3bp, Brinp2, Brix1, Brms1, Brox, Brpf3, Brwd3, Bscl2, Bsdc1,
Bsg, Btaf1, Btbd1, Btbd10, Btbd16, Btbd6, Btbd7, Btbd8, Btf3l4, Btg1b, Btg2, Btg3, Btrc, Bub1b, Bud31, Bysl, Bzw1, C1d, C1galt1, C1qbp, C1ql3, C1qtnf1, C1ra, C1rb, C1rl,
C2, C2cd5, C3, C3ar1, Ca12, Ca13, Ca3, Caap1, Cab39, Cab39l, Cabcoco1, Cables2, Cabp1, Cabp2, Cabyr, Cacna1a, Cacna1b, Cacna1e, Cacna1s, Cacna2d4, Cacnb2, Cacnb3, Cacnb4, Cacng3, Cacng6,
Cactin, Cacul1, Cacybp, Cad, Calcoco1, Calcrl, Cald1, Calhm2, Calhm5, Calm1, Calm2, Calm3, Calu, Camk1d, Camk1g, Camk2a, Camk2b, Camk2d, Camk2n2, Camkmt, Camta1, Cand1, Cap1, Capn15, Capn3,
Capns1, Caprin1, Caprin2, Capza1, Capza2, Card11, Carf, Carinh, Carm1, Carmil1, Carmil3, Cars1, Casc3, Caskin2, Casp3, Casp4, Casp8, Castor2, Catip, Cbarp, Cbfa2t3, Cbfb, Cbl, Cblc, Cbll1,
Cbln1, Cbln3, Cbr3, Cbx1, Cbx4, Cbx6, Cbx7, Cbx8, Cc2d1b, Ccar1, Ccar2, Ccdc107, Ccdc110, Ccdc12, Ccdc122, Ccdc126, Ccdc137, Ccdc138, Ccdc14, Ccdc15, Ccdc150, Ccdc157, Ccdc162, Ccdc167, Ccdc17,
Ccdc171, Ccdc174, Ccdc181, Ccdc186, Ccdc191, Ccdc192, Ccdc25, Ccdc28b, Ccdc38, Ccdc40, Ccdc43, Ccdc50, Ccdc57, Ccdc59, Ccdc71, Ccdc71l, Ccdc73, Ccdc77, Ccdc80, Ccdc86, Ccdc88a, Ccdc88b, Ccdc92, Ccdc97, Ccin,
Ccl22, Ccl3, Ccm2, Ccn1, Ccn3, Ccna2, Ccnc, Ccnd3, Ccne2, Ccng1, Ccng2, Ccnh, Ccni, Ccnl1, Ccno, Ccnq, Ccnt1, Ccnt2, Ccny, Ccnyl1, Ccser2, Cct2, Cct4, Cct7, Cct8,
Ccz1, Cd101, Cd109, Cd164, Cd180, Cd1d1, Cd276, Cd28, Cd2ap, Cd2bp2, Cd300lb, Cd300lf, Cd320, Cd36, Cd40, Cd44, Cd5, Cd52, Cd53, Cd68, Cd69, Cd70, Cd74, Cd79a, Cd79b,
Cd80, Cd81, Cd83, Cd86, Cd96, Cd99l2, Cdadc1, Cdc123, Cdc16, Cdc20b, Cdc25a, Cdc25b, Cdc26, Cdc37, Cdc37l1, Cdc42, Cdc42bpa, Cdc42bpb, Cdc42se2, Cdc50a, Cdc5l, Cdc6, Cdc73, Cdca2, Cdca4,
Cdca5, Cdca7, Cdh10, Cdh11, Cdh13, Cdh18, Cdh2, Cdh23, Cdh7, Cdh8, Cdk1, Cdk10, Cdk11b, Cdk12, Cdk13, Cdk14, Cdk17, Cdk2ap1, Cdk5, Cdk5r1, Cdk5r2, Cdk5rap1, Cdk5rap2, Cdk5rap3, Cdk7,
Cdk8, Cdk9, Cdkal1, Cdkl1, Cdkl3, Cdkl4, Cdkl5, Cdkn1a, Cdkn1b, Cdkn2a, Cdkn2aip, Cdkn2b, Cdkn2d, Cdpf1, Cds2, Cdyl2, Cebpb, Cebpd, Cebpg, Celf1, Celf2, Celf3, Celf4, Celf5, Celsr2,
Cemip, Cenpa, Cenpb, Cenpe, Cenpk, Cenpl, Cenpn, Cenps, Cenpt, Cenpu, Cenpw, Cenpx, Cep104, Cep112, Cep120, Cep128, Cep131, Cep152, Cep164, Cep170, Cep350, Cep41, Cep57, Cep72, Cep76,
Cep85, Cep95, Cept1, Cerk, Cerkl, Ces1a, Ces1g, Cetn4, Cfap126, Cfap20, Cfap206, Cfap210, Cfap221, Cfap251, Cfap298, Cfap46, Cfap52, Cfap53, Cfap54, Cfap61, Cfap69, Cfap74, Cfap77, Cfap97, Cfap97d1,
Cfdp1, Cfl1, Cfp, Cggbp1, Cgref1, Champ1, Chchd1, Chchd2, Chchd3, Chchd4, Chchd5, Chchd6, Chchd7, Chd1l, Chd2, Chd4, Chd6, Chd7, Chd8, Chd9, Chek1, Chfr, Chic2, Chkb, Chmp2a,
Chmp3, Chmp4b, Chmp5, Chmp6, Chmp7, Chn2, Chordc1, Chp1, Chpf, Chrac1, Chrm5, Chrna1, Chrna7, Chst10, Chst11, Chst12, Chst15, Chst3, Chst8, Chuk, Ciao2a, Ciao3, Ciapin1, Cic, Ciita,
Cilk1, Cinp, Cip2a, Cipc, Cirbp, Cisd1, Cisd2, Cisd3, Cit, Cited2, Ciz1, Ckap2, Ckap2l, Ckb, Ckmt2, Cks2, Clasp1, Clasp2, Clasrp, Clba1, Clca3a1, Clcc1, Clcn2, Clcn3, Cldn10,
Cldn12, Cldn20, Cldnd1, Clec12a, Clec16a, Clec2d, Clec4a1, Clic1, Clic4, Clic5, Clint1, Clip1, Clk4, Cln5, Clns1a, Clock, Clpp, Clptm1l, Clrn1, Clstn3, Clta, Cltc, Clu, Cluh, Clvs1,
Clvs2, Clxn, Cmah, Cmas, Cmc2, Cmc4, Cmip, Cmklr1, Cmpk1, Cmpk2, Cmtm7, Cmtr1, Cmya5, Cnbd2, Cnep1r1, Cnih1, Cnih4, Cnksr2, Cnksr3, Cnnm1, Cnnm4, Cnot1, Cnot10, Cnot11, Cnot12,
Cnot2, Cnot4, Cnot6, Cnot6l, Cnot7, Cnot8, Cnppd1, Cnpy3, Cnrip1, Cntd1, Cntn1, Cntn2, Cntn4, Cntn5, Cntnap2, Cntnap5c, Cntrob, Coa3, Coa5, Coa8, Coasy, Cog1, Cog2, Cog3, Cog4,
Cog5, Cog8, Coil, Col10a1, Col13a1, Col1a1, Col1a2, Col20a1, Col27a1, Col8a1, Col9a1, Commd1, Commd1b, Commd2, Commd3, Commd5, Commd6, Commd7, Comtd1, Cop1, Copa, Copb1, Copg1, Cops2, Cops4,
Cops5, Cops6, Cops7b, Cops8, Cops9, Coq10b, Coq2, Coq4, Coq5, Coq8b, Coq9, Coro1a, Coro1b, Coro1c, Coro2a, Coro2b, Coro6, Coro7, Cort, Cox10, Cox11, Cox14, Cox15, Cox18, Cox19,
Cox20, Cox4i1, Cox5a, Cox5b, Cox5b-ps, Cox6a1, Cox6a2, Cox6b1, Cox6c, Cox7a2, Cox7a2l, Cox7c, Cox8a, Coxfa4l3, Cp, Cpa2, Cpa6, Cpap, Cpd, Cpeb1, Cpeb2, Cpeb3, Cpeb4, Cpn1, Cpne4,
Cpne5, Cpne6, Cpne7, Cpne9, Cpox, Cpsf1, Cpsf3, Cpsf4, Cpsf6, Cpvl, Cr2, Cracd, Crat, Crb1, Crbn, Crcp, Creb1, Creb3, Creb3l1, Creb5, Crebl2, Crebrf, Crebzf, Creld1, Crem,
Crim1, Cript, Crisp1, Crk, Crlf3, Crls1, Crmp1, Crocc, Crtc2, Cry2, Cryba2, Crybg2, Crym, Cryz, Cryzl2, Csde1, Cse1l, Csf1, Csf2rb, Csgalnact1, Csk, Csmd2, Csmd3, Csn3, Csnk1a1,
Csnk1d, Csnk1e, Csnk1g1, Csnk1g2, Csnk1g3, Csnk2a2, Cspp1, Csrnp1, Csrnp2, Csrnp3, Csrp1, Csrp3, Cstad, Cstdc2, Cstf2, Cstf2t, Cstf3, Ctbp2, Ctc1, Ctdnep1, Ctdsp1, Cth, Ctnna3, Ctnnal1, Ctnnb1,
Ctnnbl1, Ctnnd1, Ctsa, Ctsc, Ctsd, Ctse, Ctsh, Ctss, Ctsz, Cttn, Cttnbp2, Ctu2, Ctxn1, Cuedc1, Cuedc2, Cul1, Cul3, Cul4a, Cul4b, Cul5, Cul7, Cuta, Cutc, Cux1, Cux2,
Cwc25, Cwc27, Cwf19l2, Cx3cl1, Cxadr, Cxcl10, Cxcl14, Cxcr3, Cxcr4, Cxxc1, Cxxc4, Cxxc5, Cyb561, Cyb561a3, Cyb5r1, Cyb5r2, Cyba, Cybb, Cyc1, Cyfip2, Cyp4x1, Cyp51, Cyren, Cyrib, Cys1,
Cyth1, Cyth3, Cytip, Czib, D130043K22Rik, D16Ertd472e, D17H6S53E, D2hgdh, D3Ertd751e, D5Ertd579e, D630036H23Rik, D7Ertd443e, D930020B18Rik, D930048N14Rik, Daam2, Dab1, Dab2, Dab2ip, Dact3, Dad1, Dag1, Dagla, Daglb, Dap3, Dapk1,
Dapk2, Dapk3, Dapp1, Dars2, Daxx, Dazap1, Dazap2, Dbf4, Dbh, Dbi, Dbil5, Dbndd2, Dbp, Dbr1, Dbt, Dcaf1, Dcaf10, Dcaf12, Dcaf13, Dcaf17, Dcaf6, Dcaf8, Dcakd, Dcbld2, Dcc,
Dclk1, Dclre1b, Dclre1c, Dcp1a, Dcp1b, Dcph1, Dcst1, Dctn2, Dctn3, Dctn6, Dctpp1, Dcun1d3, Dcun1d5, Dda1, Ddb1, Ddc, Ddi2, Ddit3, Ddit4, Ddit4l, Ddn, Ddost, Ddrgk1, Ddt, Ddx1,
Ddx18, Ddx20, Ddx23, Ddx24, Ddx27, Ddx41, Ddx46, Ddx47, Ddx51, Ddx52, Ddx54, Ddx55, Ddx56, Ddx59, Ddx60, Def6, Dennd10, Dennd11, Dennd1b, Dennd1c, Dennd2b, Dennd2c, Dennd3, Dennd4a, Dennd4b,
Dennd5a, Dennd5b, Dennd6b, Denr, Depdc1b, Depdc5, Deptor, Derl1, Derl3, Des, Det1, Dffa, Dffb, Dgat1, Dgcr2, Dgcr6, Dgcr8, Dgkd, Dgkg, Dgki, Dgkz, Dglucy, Dguok, Dhcr7, Dhodh,
Dhrs1, Dhrs11, Dhrs13, Dhrs3, Dhrs7b, Dhrs7c, Dhx16, Dhx29, Dhx30, Dhx32, Dhx33, Dhx34, Dhx35, Dhx38, Dhx58, Diablo, Diaph1, Dido1, Dimt1, Dio1, Dip2b, Dipk2a, Dis3, Dis3l2, Disp1,
Disp3, Dixdc1, Dkc1, Dkk2, Dlc1, Dlg2, Dlgap1, Dlgap2, Dlgap4, Dlst, Dlx1, Dlx4, Dmap1, Dmd, Dmp1, Dmpk, Dmwd, Dmxl1, Dmxl2, Dna2, Dnaaf11, Dnaaf19, Dnaaf4, Dnaaf5, Dnaaf6,
Dnah17, Dnai1, Dnaja3, Dnaja4, Dnajb1, Dnajb12, Dnajb2, Dnajb4, Dnajb6, Dnajb9, Dnajc1, Dnajc10, Dnajc11, Dnajc12, Dnajc13, Dnajc14, Dnajc2, Dnajc24, Dnajc5, Dnajc7, Dnajc8, Dnajc9, Dnali1, Dnase1l3, Dner,
Dnlz, Dnm1, Dnm2, Dnm3, Dnmbp, Dnmt1, Dnmt3b, Dnpep, Dnph1, Dnttip1, Dnttip2, Doc2g, Dock10, Dock11, Dock2, Dock3, Dock4, Dock7, Dock8, Dohh, Dok3, Dok6, Dok7, Dolk, Donson,
Dop1a, Dop1b, Dot1l, Dpagt1, Dpcd, Dpep2, Dpf1, Dpf3, Dph1, Dph5, Dph6, Dph7, Dpm3, Dpp4, Dpp6, Dpp8, Dpp9, Dpy19l3, Dpy19l4, Dpysl3, Dr1, Dram1, Dram2, Drap1, Drc12,
Drc2, Drc8, Drg1, Drg2, Dsc2, Dst, Dstn, Dstyk, Dtd1, Dtd2, Dthd1, Dtl, Dtnb, Dtwd1, Dtwd2, Dtx2, Dtx4, Dtymk, Dus1l, Dus2, Dus4l, Dusp12, Dusp14, Dusp16, Dusp19,
Dusp2, Dusp22, Dusp3, Dusp4, Dusp5, Dusp6, Dusp7, Dusp8, Dut, Dvl1, Dvl2, Dvl3, Dym, Dync1i1, Dync1i2, Dync1li2, Dync2h1, Dync2li1, Dynll1, Dynll2, Dynlt1, Dynlt4, Dyrk1a, Dyrk3, Dysf,
Dzank1, Dzip1l, Dzip3, E2f4, E2f5, E2f7, Eaf1, Eapp, Ears2, Ebf1, Ebf3, Ebi3, Ebpl, Ecd, Ece1, Ece2, Ech1, Echdc2, Echdc3, Echs1, Ecpas, Ect2l, Edc4, Edem1, Edf1,
Edn1, Edrf1, Eea1, Eef1a1, Eef1akmt1, Eef1akmt2, Eef1akmt3, Eef1akmt4, Eef1b2, Eef1d, Eef1g, Eef2k, Eef2kmt, Eefsec, Eeig1, Eeig2, Efcab11, Efcab14, Efcab3, Efcab6, Efcab7, Efcab9, Efl1, Efna1, Efnb2,
Eftud2, Egf, Egfr, Egln2, Egr1, Egr2, Egr4, Ehbp1, Ehd1, Ehd2, Ehd3, Ehd4, Ehmt1, Ehmt2, Eif1, Eif1ad, Eif1b, Eif2a, Eif2ak2, Eif2b1, Eif2b3, Eif2b4, Eif2b5, Eif2d, Eif2s1,
Eif2s2, Eif3a, Eif3d, Eif3e, Eif3f, Eif3g, Eif3i, Eif3j1, Eif3k, Eif3m, Eif4a1, Eif4a2, Eif4a3, Eif4e, Eif4e2, Eif4ebp1, Eif4ebp2, Eif4enif1, Eif4g1, Eif4g2, Eif4g3, Eif5, Eif5b, Eif6, Eipr1,
Elac1, Elac2, Elavl2, Elavl4, Elf1, Elf2, Elf3, Elk4, Ell, Ell3, Elmo1, Elmo2, Elmod3, Elob, Eloc, Elovl2, Elovl4, Elovl5, Elovl7, Elp2, Elp5, Emc10, Emc3, Emc4, Emc7,
Emc8, Eme1, Eme2, Emg1, Emid1, Eml1, Eml2, Eml6, Emp1, Emsy, Emx2, Enah, Enc1, Endou, Endov, Enkd1, Enkur, Eno1, Eno2, Enoph1, Enox1, Enpp1, Enpp4, Enthd1, Entpd1,
Entpd6, Entpd7, Entr1, Entrep2, Eny2, Eogt, Ep300, Ep400, Epb41, Epb41l1, Epb41l4b, Epb41l5, Epc1, Epg5, Epha10, Epha5, Epha7, Ephb1, Ephb3, Ephx4, Epn1, Epo, Epor, Eprs1, Eps15,
Eps8, Erap1, Erbin, Erc1, Ercc1, Ercc2, Ercc3, Ercc6l2, Ercc8, Ereg, Ergic1, Ergic2, Erh, Eri2, Erich1, Erich2, Erich3, Erlec1, Erlin1, Erlin2, Ermp1, Ern1, Ero1a, Ero1b, Erp44,
Erv3, Esam, Esco1, Esf1, Esm1, Esr1, Esrp1, Esrrg, Ess2, Esyt2, Etaa1, Etf1, Etfbkmt, Ethe1, Etl4, Ets1, Ets2, Etv1, Etv3, Etv5, Etv6, Evc, Evi2a, Evi2b, Evl,
Ewsr1, Exd1, Exd2, Exoc1, Exoc2, Exoc5, Exoc6, Exoc7, Exosc10, Exosc2, Exosc4, Exosc7, Exosc8, Exosc9, Ext1, Ext2, Extl3, Ezh1, Ezr, F10, F2r, F8, F8a, Faap100, Faap20,
Fabp3, Fabp7, Faf1, Faf2, Fahd2a, Faim, Fam107b, Fam110a, Fam110b, Fam114a1, Fam117a, Fam120a, Fam120b, Fam131a, Fam133b, Fam149a, Fam149b, Fam151b, Fam167b, Fam168a, Fam169b, Fam171a1, Fam171b, Fam174c, Fam187a,
Fam193a, Fam204a, Fam20b, Fam20c, Fam216a, Fam219a, Fam219b, Fam227b, Fam234b, Fam3c, Fam43a, Fam43b, Fam53c, Fam76b, Fam81a, Fam89a, Fam8a1, Fam90a1b, Fam91a1, Fancc, Fancd2, Fank1, Fap, Far1, Farp2,
Farsa, Fas, Fasn, Fastk, Fastkd1, Fastkd3, Fau, Fbf1, Fbh1, Fblim1, Fbln1, Fbxl12, Fbxl14, Fbxl17, Fbxl18, Fbxl19, Fbxl20, Fbxl22, Fbxl3, Fbxl4, Fbxl6, Fbxo11, Fbxo16, Fbxo22, Fbxo24,
Fbxo27, Fbxo28, Fbxo3, Fbxo32, Fbxo34, Fbxo36, Fbxo38, Fbxo42, Fbxo45, Fbxo47, Fbxo6, Fbxo7, Fbxw11, Fbxw2, Fbxw4, Fbxw7, Fbxw8, Fbxw9, Fcer1a, Fcer2a, Fcf1, Fchsd2, Fcrla, Fcsk, Fdx2,
Fdxacb1, Fdxr, Fem1a, Fem1b, Ferry3, Fez1, Fgd3, Fgd4, Fgf1, Fgf13, Fgf5, Fgf7, Fgf9, Fgfbp3, Fgfr2, Fggy, Fgl2, Fhad1, Fhip2a, Fibp, Filip1, Filip1l, Fip1l1, Fitm2, Fiz1,
Fkbp1a, Fkbp3, Fkbp4, Fkbp7, Fkbpl, Fktn, Flcn, Fli1, Flna, Flnb, Flot1, Flot2, Flrt3, Flt3l, Flvcr1, Flvcr2, Flywch1, Flywch2, Fmc1, Fmn2, Fmnl1, Fmnl3, Fn3k, Fnbp1, Fnbp1l,
Fnbp4, Fndc1, Fndc3a, Fndc3b, Fndc7, Fndc9, Fnip1, Fnip2, Fntb, Focad, Fos, Fosb, Foxd2, Foxj3, Foxk1, Foxn3, Foxo3, Foxp1, Foxp2, Foxred1, Foxs1, Fpgs, Fpgt, Fra10ac1, Fras1,
Frat2, Frem1, Frg1, Frg2f1, Frmd4a, Frmd6, Frs2, Frs3, Fry, Fryl, Fscn1, Fsd1l, Ftdc2, Ftl1, Fubp3, Fuca2, Fundc1, Fundc2, Furin, Fus, Fut10, Fuz, Fxr2, Fyttd1, Fzd5,
Fzd7, G2e3, G3bp2, G6pc3, Gaa, Gabpa, Gabpb1, Gabpb2, Gabra1, Gabrb2, Gabrb3, Gabrg1, Gabrg2, Gabrr2, Gadd45a, Gadd45b, Gadd45g, Galc, Gale, Galk1, Galk2, Galnt10, Galnt11, Galnt15, Galnt2,
Galntl6, Galt, Gan, Ganab, Gap43, Gapdh, Gar1, Garin5a, Garnl3, Garre1, Gars1, Gart, Gas7, Gask1b, Gatad2b, Gatb, Gatc, Gba1, Gba2, Gbf1, Gbp11, Gbp4, Gbp5, Gbp7, Gbp8,
Gbp9, Gca, Gcc1, Gcdh, Gck, Gclm, Gcn1, Gcnt2, Gcsam, Gda, Gdap1l1, Gde1, Gdf5, Gdpd1, Gem, Gemin2, Gemin4, Gemin5, Gemin7, Gen1, Get1, Get4, Gfap, Gfi1b, Gfm2,
Gfra1, Gfus, Gga3, Ggact, Ggct, Ggn, Ggnbp1, Ggnbp2, Ggt7, Ggta1, Ghdc, Ghrh, Gid4, Gid8, Gimap5, Gimap6, Gimap8, Gin1, Ginm1, Gins1, Gins2, Gins3, Gins4, Gipc1, Gipc2,
Gipr, Git1, Git2, Gja3, Gja4, Gk5, Glb1l, Glcci1, Glce, Gli1, Glipr1, Glis2, Glis3, Glod4, Glrp1, Glrx3, Gls2, Glt28d2, Glud1, Glul, Glyr1, Gm1043, Gm10549, Gm10643, Gm10644,
Gm10699, Gm10715, Gm10717, Gm10719, Gm10720, Gm10722, Gm10964, Gm11042, Gm11146, Gm11149, Gm11175, Gm12258, Gm13889, Gm14137, Gm15737, Gm16253, Gm17349, Gm17402, Gm17472, Gm17651, Gm20390, Gm20441, Gm20458, Gm20517, Gm20518,
Gm20521, Gm20661, Gm20695, Gm21738, Gm2174, Gm21969, Gm21981, Gm21985, Gm26938, Gm26965, Gm27021, Gm28051, Gm28557, Gm28778, Gm29394, Gm29427, Gm29609, Gm2a, Gm3336, Gm3625, Gm3646, Gm37240, Gm37988, Gm42791, Gm42878,
Gm43552, Gm44503, Gm4861, Gm49948, Gm5414, Gm5444, Gm5447, Gm6133, Gm6569, Gm8369, Gm9817, Gm9958, Gm9996, Gmds, Gmeb1, Gmfb, Gmfg, Gmip, Gmppb, Gna12, Gna13, Gna15, Gnai2, Gnai3, Gnas,
Gnb1, Gnb2, Gnb3, Gnb4, Gne, Gng3, Gng4, Gng5, Gng7, Gngt2, Gnpat, Gnpda1, Gnpnat1, Gnptab, Golga1, Golga3, Golga4, Golga7, Golga7b, Golim4, Golm2, Gon7, Gopc, Gorab, Gorasp2,
Gosr1, Gosr2, Got1, Got2, Gpaa1, Gpalpp1, Gpam, Gpatch11, Gpatch2l, Gpatch4, Gpatch8, Gpbp1, Gpc1, Gpcpd1, Gpd1l, Gpi1, Gpkow, Gpm6a, Gpn3, Gpr108, Gpr132, Gpr135, Gpr146, Gpr150, Gpr151,
Gpr155, Gpr158, Gpr161, Gpr171, Gpr174, Gpr176, Gpr18, Gpr180, Gpr19, Gpr35, Gpr85, Gpr88, Gprasp1, Gprc6a, Gprin3, Gps1, Gps2, Gpsm1, Gpsm2, Gpt2, Gpx1, Gpx8, Gramd1a, Gramd1b, Gramd2b,
Gramd4, Grap, Grap2, Grb10, Grb14, Grcc10, Grhl2, Gria1, Gria2, Grik2, Grin1, Grin2b, Grin2c, Grip2, Gripap1, Grk2, Grk3, Grm6, Grm8, Grn, Grp, Grsf1, Grxcr1, Gse1, Gsk3b,
Gsn, Gspt1, Gsr, Gss, Gsta5, Gstcd, Gstm1, Gstm4, Gstm7, Gsto1, Gsto2, Gstt3, Gtf2a1, Gtf2a2, Gtf2b, Gtf2e2, Gtf2f1, Gtf2f2, Gtf2h1, Gtf2h2, Gtf2h3, Gtf2h4, Gtf2i, Gtf2ird1, Gtf3c1,
Gtf3c2, Gtf3c3, Gtf3c5, Gtf3c6, Gtpbp10, Gtpbp2, Gtpbp3, Gtpbp4, Gtpbp8, Gtse1, Gucd1, Gucy1a2, Guf1, Guk1, Gusb, Gypc, Gys1, Gzf1, Gzmk, H13, H1f1, H1f2, H1f3, H1f4, H1f7,
H1f8, H2-DMb2, H2-K1, H2-Q4, H2-Q7, H2ac11, H2ac12, H2ac13, H2ac15, H2ac20, H2ac22, H2ac23, H2ac25, H2ac4, H2ac6, H2ac7, H2ac8, H2aj, H2ax, H2az1, H2az2, H2bc12, H2bc14, H2bc21, H2bc27,
H2bc3, H2bc4, H2bc7, H3-3a, H3c1, H3c2, H4c1, Hacd2, Hace1, Hadha, Hadhb, Harbi1, Hars1, Hars2, Haspin, Haus1, Haus2, Haus3, Haus5, Haus6, Hbp1, Hbs1l, Hc, Hcfc2, Hcls1,
Hcn2, Hcrtr1, Hdac1, Hdac5, Hdac6, Hdac7, Hdac9, Hddc3, Hdgf, Hdgfl3, Hdhd2, Hdhd3, Hdlbp, Heatr5a, Heatr5b, Heatr6, Heca, Hectd3, Heg1, Helq, Hemgn, Hemk1, Hemk2, Hepacam2, Herc3,
Herc4, Herpud1, Herpud2, Hes1, Hes2, Hes6, Hexd, Hexim1, Hexim2, Heyl, Hfe, Hgh1, Hhat, Hhatl, Hhex, Hic1, Hic2, Hif1a, Hif1an, Hikeshi, Hilpda, Hinfp, Hint1, Hint2, Hint3,
Hipk1, Hipk2, Hipk3, Hira, Hirip3, Hist1h2ap, Hivep1, Hivep2, Hivep3, Hjurp, Hk1, Hlcs, Hlf, Hltf, Hmbox1, Hmcn1, Hmcn2, Hmga1, Hmgb1, Hmgb2, Hmgb4, Hmgcr, Hmgcs1, Hmgn1, Hmgn2,
Hmgn3, Hmgxb3, Hmgxb4, Hmox1, Hmox2, Hnf1b, Hnrnpa3, Hnrnpab, Hnrnpdl, Hnrnpf, Hnrnph1, Hnrnph3, Hnrnpk, Hnrnpl, Hnrnpll, Hnrnpm, Hnrnpr, Hnrnpu, Homer1, Homer3, Hoxa7, Hoxc10, Hoxc5, Hoxd3, Hpca,
Hpgds, Hpn, Hprt1, Hps4, Hps5, Hps6, Hrk, Hrob, Hs3st2, Hs6st1, Hs6st2, Hs6st3, Hsd11b1, Hsd17b11, Hsd17b14, Hsd17b2, Hsd3b7, Hsf2bp, Hsp90aa1, Hsp90ab1, Hspa13, Hspa4, Hspa5, Hspa8, Hspb1,
Hspb2, Hspb3, Hspb7, Hspbap1, Hspbp1, Hspd1, Hspe1, Htr1b, Htr2b, Htr3a, Htra2, Htra3, Hunk, Hus1, Hus1b, Hvcn1, Hyal1, Hyal3, Hycc2, Hyls1, Hypk, Ibtk, Ica1, Icam1, Icam2,
Icam5, Icmt, Id1, Id4, Ide, Idnk, Ido2, Idua, Ier2, Ier3, Ier3ip1, Ier5l, Ifi204, Ifi209, Ifi27, Ifi35, Ifi47, Ifih1, Ifit1, Ifit1bl2, Ifit2, Ifnar1, Ifngr2, Ifnlr1, Ifrd2,
Ift122, Ift140, Ift172, Ift20, Ift22, Ift38, Ift46, Ift54, Ift56, Ift70b, Iftap, Igf1, Igfbp2, Igfbp4, Ighmbp2, Igkc, Igkv1-35, Igkv10-95, Igkv10-96, Igkv11-125, Igkv14-111, Igkv19-93, Igkv2-109, Igkv2-112, Igkv7-33,
Igkv8-34, Iglj3, Iglj3p, Iglv3, Igsf21, Igsf3, Igsf5, Igsf9, Igsf9b, Igtp, Iigp1, Ikbkb, Ikbke, Ikzf3, Ikzf5, Il10, Il10rb, Il11ra1, Il12a, Il12rb1, Il16, Il17ra, Il1b, Il1r2, Il1rap,
Il1rapl1, Il21, Il21r, Il2rg, Il33, Il4, Il4i1, Il4ra, Il6, Il9r, Ildr2, Ilf3, Ilk, Ilrun, Immt, Imp4, Impa2, Impact, Impdh1, Impg1, Inafm2, Inf2, Ing1, Ing2, Ing4,
Ing5, Inha, Inhba, Inhbe, Inka1, Inka2, Ino80b, Ino80c, Ino80e, Inpp1, Inpp4a, Inpp4b, Inpp5a, Inpp5b, Inpp5d, Inpp5e, Inpp5k, Insc, Insig1, Insig2, Insr, Ints10, Ints12, Ints13, Ints14,
Ints2, Ints4, Ints5, Ints6, Ints6l, Ints7, Invs, Ip6k2, Ip6k3, Ipcef1, Ipo11, Ipo4, Ipo9, Iqcg, Iqck, Iqgap3, Iqsec1, Iqub, Irag2, Irak1, Irak1bp1, Irak2, Irf1, Irf2, Irf2bp1,
Irf2bp2, Irf2bpl, Irf3, Irf5, Irf9, Irgm1, Irgm2, Irgq, Irs2, Isca1, Iscu, Isg15, Isg20, Isg20l2, Ist1, Isy1, Itfg1, Itga2b, Itga6, Itga8, Itgal, Itgav, Itgb1, Itgb1bp1, Itgb3,
Itgb3bp, Itgb6, Itgb7, Itgbl1, Itih1, Itih5, Itpa, Itpk1, Itpkc, Itpr1, Itprip, Itsn2, Jade2, Jagn1, Jak1, Jak3, Jakmip2, Jarid2, Jchain, Jdp2, Jmjd1c, Jmjd6, Josd2, Jph1, Jpt1,
Jrk, Jtb, Jun, Junb, Kalrn, Kank4, Kansl1, Kansl1l, Kansl2, Kansl3, Kars1, Kash5, Kat14, Kat2a, Kat6a, Kat7, Kat8, Katna1, Katnb1, Katnip, Kbtbd12, Kbtbd2, Kbtbd3, Kbtbd4, Kbtbd7,
Kbtbd8, Kcna1, Kcna3, Kcna4, Kcna6, Kcna7, Kcnab2, Kcnab3, Kcnb1, Kcnc1, Kcnh4, Kcnip2, Kcnip4, Kcnj3, Kcnj9, Kcnk10, Kcnk13, Kcnk2, Kcnk5, Kcnma1, Kcnn2, Kcnn3, Kcnn4, Kcnu1, Kctd1,
Kctd10, Kctd11, Kctd12, Kctd13, Kctd15, Kctd18, Kctd2, Kctd20, Kctd5, Kctd6, Kctd7, Kctd9, Kdelr1, Kdg4, Kdm1a, Kdm3a, Kdm3b, Kdm4c, Kdm5a, Kdm5b, Kdm5d, Kdm6b, Kdm7a, Kdsr, Keap1,
Khdrbs1, Khk, Khnyn, Kiaa0100, Kiaa0895, Kif13b, Kif14, Kif15, Kif16b, Kif18a, Kif1a, Kif1b, Kif23, Kif2a, Kif2c, Kif3b, Kif5c, Kif6, Kif9, Kifc1, Kifc3, Kifc5b, Kin, Kit, Klc1,
Klc2, Klf10, Klf11, Klf13, Klf2, Klf3, Klf5, Klf7, Klhdc1, Klhdc10, Klhdc2, Klhdc4, Klhdc8b, Klhl10, Klhl11, Klhl12, Klhl14, Klhl15, Klhl17, Klhl18, Klhl2, Klhl20, Klhl21, Klhl23, Klhl24,
Klhl28, Klhl29, Klhl30, Klhl32, Klhl35, Klhl38, Klhl4, Klhl40, Klhl41, Klhl7, Klra5, Kmo, Kmt2a, Kmt2b, Kmt2d, Kmt5a, Kmt5b, Kmt5c, Knop1, Knstrn, Kntc1, Kpna3, Kpna6, Kpnb1, Krabd3,
Kras, Krit1, Krr1, Krt13, Krt222, Krt33a, Krt77, Krtap1-5, Krtap14, Krtap2-22, Krtap28-13, Krtap4-2, Krtap4-7, Krtcap2, Ksr1, Kxd1, Kyat1, Kyat3, Kynu, L1cam, Lacc1, Lama4, Lamb1, Lamc1, Lamp1,
Lamtor1, Lamtor2, Lamtor3, Lancl1, Laptm4a, Laptm5, Large1, Larp1, Larp4, Larp4b, Larp7, Lars1, Lars2, Las1l, Lasp1, Lats1, Lats2, Lax1, Lbh, Lbhd1, Lbr, Lbx1, Lca5, Lclat1, Lcor,
Lcorl, Lcp1, Lcp2, Ldah, Ldha, Ldlrad3, Lekr1, Lemd1, Lemd2, Lemd3, Leng8, Leo1, Letm1, Letmd1, Lgals1, Lgals3, Lgals3bp, Lgals8, Lgalsl, Lgi1, Lgi2, Lgi4, Lgr4, Lhfpl2, Lhx2,
Lhx5, Lias, Lif, Lifr, Lig4, Limch1, Lime1, Lin37, Lin52, Lin54, Lipt1, Litaf, Lix1, Llgl1, Llph, Lmbrd1, Lmbrd2, Lmf1, Lmf2, Lmna, Lmnb1, Lmo2, Lmo3, Lmo4, Lmo7,
Lmod2, Lmod3, Lnpep, Lnx1, Lnx2, Lonp1, Lonp2, Lpar6, Lpgat1, Lpin1, Lpin2, Lratd2, Lrba, Lrch1, Lrch2, Lrch3, Lrch4, Lrif1, Lrig2, Lrp1, Lrp10, Lrp11, Lrp12, Lrp2bp, Lrp6,
Lrp8, Lrpap1, Lrpprc, Lrr1, Lrrc1, Lrrc14b, Lrrc2, Lrrc24, Lrrc27, Lrrc28, Lrrc32, Lrrc39, Lrrc45, Lrrc46, Lrrc47, Lrrc49, Lrrc57, Lrrc58, Lrrc59, Lrrc61, Lrrc7, Lrrc71, Lrrc74b, Lrrc75a, Lrrc8a,
Lrrc8b, Lrrc8c, Lrrc8d, Lrrcc1, Lrrfip1, Lrrfip2, Lrriq3, Lrrk1, Lrrn3, Lrrtm1, Lrrtm2, Lrsam1, Lrtm2, Lsamp, Lsg1, Lsm11, Lsm12, Lsm14a, Lsm14b, Lsm4, Lsm5, Lsm6, Lsmem1, Lsp1, Lta,
Ltbp1, Ltbp2, Ltn1, LTO1, Ltv1, Luc7l, Luc7l3, Lurap1, Ly6k, Ly86, Ly9, Ly96, Lyar, Lyl1, Lypd6, Lypla1, Lypla2, Lyrm1, Lyrm2, Lyrm9, Lyset, Lzic, Lztr1, M6pr, Macf1,
Maco1, Macrod1, Macroh2a1, Macroh2a2, Mad2l1, Mad2l1bp, Madd, Maf1, Mafa, Mafb, Maff, Mafg, Mafk, Maged1, Mageh1, Magi1, Magi2, Magoh, Magohb, Maip1, Malt1, Mamdc4, Maml1, Maml3, Man1a,
Man1b1, Man2a2, Man2b2, Man2c1, Manba, Manbal, Maoa, Map10, Map1a, Map1lc3a, Map1lc3b, Map2, Map2k1, Map2k2, Map2k3, Map2k4, Map2k6, Map2k7, Map3k11, Map3k12, Map3k14, Map3k4, Map3k5, Map3k7, Map3k9,
Map4, Map4k1, Map4k4, Map4k5, Map6, Map7, Map7d1, Map9, Mapk1, Mapk10, Mapk14, Mapk1ip1l, Mapk3, Mapk6, Mapk8, Mapk8ip3, Mapk9, Mapkap1, Mapkapk3, Mapkapk5, Mapkbp1, Mapre2, Mapre3, Mapt, Marchf1,
Marchf10, Marchf11, Marchf4, Marchf5, Marchf7, Marchf8, Marf1, Mark2, Mark3, Mars1, Mars2, Mas1, Maskbp3, Mast2, Mast4, Mat2a, Mat2b, Matr3, Max, Mb, Mbd2, Mbd3, Mbd5, Mbd6, Mbip,
Mblac2, Mbnl1, Mbnl2, Mbtd1, Mbtps2, Mc1r, Mc3r, Mcat, Mccc1, Mcee, Mcf2l, Mcfd2, Mcl1, Mcm10, Mcm3ap, Mcm4, Mcm6, Mcmbp, Mcoln1, Mcph1, Mcrip1, Mcrs1, Mctp1, Mdc1, Mdga1,
Mdm2, Mdm4, Mdn1, Mdp1, Meaf6, Med13, Med14, Med15, Med16, Med19, Med20, Med21, Med25, Med27, Med28, Med4, Med6, Med9, Medag, Mef2a, Mef2b, Mef2c, Mef2d, Megf11, Megf8,
Meig1, Meis2, Meltf, Memo1, Men1, Mepce, Mertk, Mesd, Met, Metap1, Metap2, Mettl1, Mettl13, Mettl14, Mettl15, Mettl17, Mettl18, Mettl21a, Mettl21e, Mettl23, Mettl24, Mettl25, Mettl25b, Mettl26, Mettl3,
Mettl4, Mettl5, Mettl6, Mettl8, Mettl9, Mex3a, Mex3c, Mfap1a, Mfap1b, Mfap3, Mfap3l, Mfap4, Mff, Mfhas1, Mfsd1, Mfsd11, Mfsd6, Mgat1, Mgat4a, Mgat4c, Mgat5, Mgme1, Mgmt, Mgst2, Mgst3
